Gene set: Aminoacyl-tRNA biosynthesis
Species: Drosophila melanogaster
Database: FlyEnrichr library KEGG 2019
Set type: genes taking part in a curated pathway

Genes (64):
- AlaRS (Alanyl-tRNA synthetase)
- AlaRS-m (Alanyl-tRNA synthetase, mitochondrial)
- alpha-PheRS (Phenylalanyl-tRNA synthetase, alpha-subunit)
- ArgRS (Arginyl-tRNA synthetase)
- ArgRS-m (Arginyl-tRNA synthetase, mitochondrial)
- AsnRS (Asparaginyl-tRNA synthetase)
- AsnRS-m (Asparaginyl-tRNA synthetase, mitochondrial)
- AspRS (Aspartyl-tRNA synthetase)
- AspRS-m (Aspartyl-tRNA synthetase, mitochondrial)
- beta-PheRS (Phenylalanyl-tRNA synthetase, beta-subunit)
- CG1750 (uncharacterized protein)
- CysRS (Cysteinyl-tRNA synthetase)
- CysRS-m (Cysteinyl-tRNA synthetase, mitochondrial)
- GatA (Glutamyl-tRNA amidotransferase, subunit A)
- GatB (Glutamyl-tRNA amidotransferase, subunit B)
- GatC (Glutamyl-tRNA amidotransferase, subunit C)
- GlnRS (Glutaminyl-tRNA synthetase)
- GluProRS (Glutamyl-prolyl-tRNA synthetase)
- GluRS-m (Glutamyl-tRNA synthetase, mitochondrial)
- GlyRS (Glycyl-tRNA synthetase)
- HisRS (Histidyl-tRNA synthetase)
- IleRS (Isoleucyl-tRNA synthetase)
- IleRS-m (Isoleucyl-tRNA synthetase, mitochondrial)
- LeuRS (Leucyl-tRNA synthetase)
- LeuRS-m (Leucyl-tRNA synthetase, mitochondrial)
- LysRS (Lysyl-tRNA synthetase)
- MetRS (Methionyl-tRNA synthetase)
- MetRS-m (Methionyl-tRNA synthetase, mitochondrial)
- mt:tRNA:Ala-TGC (mitochondrial transfer RNA:Alanine-TGC)
- mt:tRNA:Arg-TCG (mitochondrial transfer RNA:Arginine-TCG)
- mt:tRNA:Asp-GTC (mitochondrial transfer RNA:Aspartic acid-GTC)
- mt:tRNA:Cys-GCA (mitochondrial transfer RNA:Cysteine-GCA)
- mt:tRNA:Gln-TTG (mitochondrial transfer RNA:Glutamine-TTG)
- mt:tRNA:Glu-TTC (mitochondrial transfer RNA:Glutamic acid-TTC)
- mt:tRNA:Gly-TCC (mitochondrial transfer RNA:Glycine-TCC)
- mt:tRNA:His-GTG (mitochondrial transfer RNA:Histidine-GTG)
- mt:tRNA:Ile-GAT (mitochondrial transfer RNA:Isoleucine-GAT)
- mt:tRNA:Leu-TAA (mitochondrial transfer RNA:Leucine-TAA)
- mt:tRNA:Leu-TAG (mitochondrial transfer RNA:Leucine-TAG)
- mt:tRNA:Lys-CTT (mitochondrial transfer RNA:Lysine-CTT)
- mt:tRNA:Met-CAT (mitochondrial transfer RNA:Methionine-CAT)
- mt:tRNA:N (mitochondrial asparagine tRNA)
- mt:tRNA:Phe-GAA (mitochondrial transfer RNA:Phenylalanine-GAA)
- mt:tRNA:Pro-TGG (mitochondrial transfer RNA:Proline-TGG)
- mt:tRNA:Ser-GCT (mitochondrial transfer RNA:Serine-GCT)
- mt:tRNA:Ser-TGA (mitochondrial transfer RNA:Serine-TGA)
- mt:tRNA:Thr-TGT (mitochondrial transfer RNA:Threonine-TGT)
- mt:tRNA:Trp-TCA (mitochondrial transfer RNA:Tryptophan-TCA)
- mt:tRNA:Tyr-GTA (mitochondrial transfer RNA:Tyrosine-GTA)
- mt:tRNA:Val-TAC (mitochondrial transfer RNA:Valine-TAC)
- PheRS-m (Phenylalanyl-tRNA synthetase, mitochondrial)
- ProRS-m (Prolyl-tRNA synthetase, mitochondrial)
- Pstk (Phosphoseryl tRNA kinase)
- SecS (Sec synthetase)
- SerRS (Seryl-tRNA synthetase)
- SerRS-m (Seryl-tRNA synthetase, mitochondrial)
- Slimp (Seryl-tRNA synthetase-like insect mitochondrial protein)
- ThrRS (Threonyl-tRNA synthetase)
- TrpRS (Tryptophanyl-tRNA synthetase)
- TrpRS-m (Tryptophanyl-tRNA synthetase, mitochondrial)
- TyrRS (Tyrosyl-tRNA synthetase)
- TyrRS-m (Tyrosyl-tRNA synthetase, mitochondrial)
- ValRS (Valyl-tRNA synthetase)
- ValRS-m (Valyl-tRNA synthetase, mitochondrial)
